Organism: Homo sapiens
Source: Human Protein Atlas

Genes (154):
- ACER3 (alkaline ceramidase 3): (cell type enhanced, 568.3 nCPM)
- ACSL4: (cell type enhanced, 1266.9 nCPM)
- ADAM12: (group enriched, 479.7 nCPM)
- ADAMTS7: (cell type enhanced, 40.5 nCPM)
- ADCYAP1: (cell type enriched, 647.2 nCPM)
- ADORA3: (group enriched, 1.2 nCPM)
- AKAP5: (cell type enhanced, 38.7 nCPM)
- AREG: (cell type enhanced, 5140.6 nCPM)
- ARHGAP18: (cell type enhanced, 944.3 nCPM)
- ARHGEF6: (cell type enhanced, 249.4 nCPM)
- ARSI: (cell type enhanced, 34.5 nCPM)
- ATP6V0A2: (cell type enhanced, 178.8 nCPM)
- BATF: (cell type enhanced, 640.1 nCPM)
- BIRC3: (cell type enhanced, 868.5 nCPM)
- BMP2K: (cell type enhanced, 822.1 nCPM)
- BTK: (cell type enhanced, 158.0 nCPM)
- BTN2A2: (cell type enhanced, 58.4 nCPM)
- C1orf162: (cell type enhanced, 195.8 nCPM)
- CALB2: (cell type enhanced, 51.3 nCPM)
- CAPG: (cell type enhanced, 521.0 nCPM)
- CATSPER1: (cell type enhanced, 47.1 nCPM)
- CD22: (cell type enhanced, 129.2 nCPM)
- CD274: (cell type enhanced, 61.3 nCPM)
- CD300C: (cell type enhanced, 7.3 nCPM)
- CD33: (cell type enhanced, 46.8 nCPM)
- CD37: (cell type enhanced, 396.0 nCPM)
- CD48: (cell type enhanced, 186.6 nCPM)
- CD69: (cell type enhanced, 3282.2 nCPM)
- CD84: (cell type enhanced, 209.6 nCPM)
- CDK15: (cell type enriched, 392.4 nCPM)
- CHN2: (cell type enhanced, 1230.1 nCPM)
- CMA1: (cell type enriched, 160.7 nCPM)
- COL13A1: (cell type enhanced, 69.9 nCPM)
- CPA3: (cell type enriched, 3888.8 nCPM)
- CPM: (cell type enhanced, 1287.1 nCPM)
- CRLF2: (cell type enriched, 235.3 nCPM)
- CSF1: (cell type enhanced, 343.1 nCPM)
- CSF2: (cell type enhanced, 13.9 nCPM)
- CTNNBL1: (cell type enhanced, 513.8 nCPM)
- CTSG: (group enriched, 834.6 nCPM)
- CTTNBP2: (cell type enhanced, 355.4 nCPM)
- DUSP10: (cell type enhanced, 210.8 nCPM)
- EDARADD (EDAR associated via death domain): (cell type enhanced, 139.0 nCPM)
- ELL2: (cell type enhanced, 2267.5 nCPM)
- EMILIN2: (cell type enhanced, 220.2 nCPM)
- EMP3: (cell type enhanced, 672.5 nCPM)
- ENPP3: (cell type enhanced, 393.7 nCPM)
- ENSG00000250644: (cell type enhanced, 3.6 nCPM)
- ENSG00000290149: (cell type enhanced, 33.5 nCPM)
- FER: (cell type enhanced, 2092.3 nCPM)
- FFAR3: (cell type enhanced, 8.8 nCPM)
- GABPB1: (cell type enhanced, 346.4 nCPM)
- GALC (galactosylceramidase): (cell type enhanced, 482.4 nCPM)
- GALNT6: (cell type enhanced, 177.9 nCPM)
- GAPT: (cell type enhanced, 67.2 nCPM)
- GATA2: (cell type enhanced, 769.7 nCPM)
- GCSAML: (cell type enhanced, 228.9 nCPM)
- GLOD5: (cell type enhanced, 74.6 nCPM)
- GPR141: (cell type enhanced, 8.6 nCPM)
- GPR42: (cell type enhanced, 8.6 nCPM)
- GPR65: (cell type enhanced, 547.0 nCPM)
- GSTM2: (cell type enhanced, 64.3 nCPM)
- GSTM5: (cell type enhanced, 342.8 nCPM)
- HDC: (cell type enhanced, 471.4 nCPM)
- HPGD: (cell type enhanced, 1378.9 nCPM)
- HPGDS: (group enriched, 1807.1 nCPM)
- HRH4: (cell type enhanced, 9.5 nCPM)
- HS6ST1: (cell type enhanced, 213.3 nCPM)
- IKZF3: (group enriched, 165.0 nCPM)
- IL18R1: (group enriched, 1307.9 nCPM)
- IL2RA: (group enriched, 61.2 nCPM)
- IL33R: (group enriched, 329.3 nCPM)
- IL5RA: (cell type enhanced, 71.9 nCPM)
- IL9R: (cell type enhanced, 14.6 nCPM)
- ITK: (cell type enhanced, 125.3 nCPM)
- KIAA1549: (cell type enhanced, 420.7 nCPM)
- KIT: (cell type enhanced, 1765.7 nCPM)
- KLHDC7B: (cell type enhanced, 7.8 nCPM)
- KLRG1: (cell type enhanced, 135.4 nCPM)
- LAPTM5 (lysosomal protein transmembrane 5): (cell type enhanced, 537.9 nCPM)
- LAT2: (cell type enhanced, 199.4 nCPM)
- LAX1: (cell type enhanced, 226.7 nCPM)
- LEO1: (cell type enhanced, 244.2 nCPM)
- LIF: (cell type enhanced, 115.5 nCPM)
- LMNA: (cell type enhanced, 2669.0 nCPM)
- LTC4S: (cell type enhanced, 284.8 nCPM)
- MAPK1 (mitogen-activated protein kinase 1): (cell type enhanced, 608.3 nCPM)
- MARCHF3: (cell type enhanced, 895.6 nCPM)
- MELTF: (cell type enhanced, 104.1 nCPM)
- MRGPRX2: (cell type enriched, 13.8 nCPM)
- MS4A2: (cell type enriched, 969.2 nCPM)
- MS4A4A: (cell type enhanced, 163.8 nCPM)
- MS4A4E: (group enriched, 190.7 nCPM)
- NDST2: (cell type enhanced, 9.0 nCPM)
- NFKB1: (cell type enhanced, 2181.6 nCPM)
- NFKBID: (cell type enhanced, 203.5 nCPM)
- NOX3: (cell type enhanced, 4.8 nCPM)
- NR4A3: (cell type enhanced, 738.8 nCPM)
- NTM: (group enriched, 1326.0 nCPM)
- NTRK1: (cell type enhanced, 34.7 nCPM)
- OR14L1: (cell type enhanced, 8.6 nCPM)
- OR1L8: (cell type enhanced, 6.6 nCPM)
- OR2C3: (cell type enhanced, 4.8 nCPM)
- OR8B8: (cell type enriched, 1.1 nCPM)
- P2RX1: (cell type enhanced, 240.6 nCPM)
- PDCD1LG2: (cell type enhanced, 41.9 nCPM)
- PDE4A: (cell type enhanced, 256.9 nCPM)
- PHF20: (cell type enhanced, 1108.7 nCPM)
- PIK3R6: (cell type enhanced, 112.9 nCPM)
- PNMT: (cell type enhanced, 188.4 nCPM)
- PRKX: (cell type enhanced, 658.3 nCPM)
- PTPN7: (cell type enhanced, 108.9 nCPM)
- PZP: (cell type enhanced, 268.4 nCPM)
- RAB27B: (cell type enhanced, 618.3 nCPM)
- RAB44: (cell type enhanced, 78.1 nCPM)
- RAC2: (cell type enhanced, 462.9 nCPM)
- RENBP: (cell type enhanced, 98.0 nCPM)
- RGS1: (cell type enhanced, 1605.9 nCPM)
- RGS13: (group enriched, 595.2 nCPM)
- RGS2: (cell type enhanced, 1540.0 nCPM)
- RGS21 (regulator of G protein signaling 21): (cell type enhanced, 4.4 nCPM)
- RHEX: (cell type enhanced, 699.4 nCPM)
- RHOH: (cell type enhanced, 1000.2 nCPM)
- S100A5: (cell type enhanced, 3.3 nCPM)
- SIGLEC12: (cell type enhanced, 3.6 nCPM)
- SIGLEC6 (sialic acid binding Ig like lectin 6): (group enriched, 197.5 nCPM)
- SIGLEC8: (group enriched, 32.0 nCPM)
- SLC18A2: (cell type enhanced, 647.6 nCPM)
- SLC24A3: (cell type enhanced, 2522.0 nCPM)
- SLC38A11: (cell type enhanced, 223.9 nCPM)
- SLC8A3: (cell type enhanced, 263.2 nCPM)
- SLCO2B1: (group enriched, 527.7 nCPM)
- SOCS1: (cell type enhanced, 265.4 nCPM)
- SRGN: (cell type enhanced, 7093.3 nCPM)
- ST8SIA1: (cell type enhanced, 217.5 nCPM)
- SYCP2L: (cell type enhanced, 60.4 nCPM)
- SYTL3: (cell type enhanced, 1831.3 nCPM)
- TESPA1: (cell type enhanced, 207.4 nCPM)
- TMEM233: (group enriched, 236.6 nCPM)
- TMEM255B: (cell type enhanced, 45.0 nCPM)
- TMEM273: (cell type enhanced, 91.5 nCPM)
- TMEM44: (cell type enhanced, 119.0 nCPM)
- TNFAIP3: (cell type enhanced, 2206.7 nCPM)
- TNFRSF4: (cell type enhanced, 49.6 nCPM)
- TNFRSF9: (cell type enhanced, 89.6 nCPM)
- TNIK: (cell type enhanced, 1227.3 nCPM)
- TPSAB1: (cell type enriched, 8486.5 nCPM)
- TPSB2: (cell type enriched, 13412.2 nCPM)
- TPSD1: (cell type enriched, 136.1 nCPM)
- TSC22D3: (cell type enhanced, 1534.2 nCPM)
- UTS2 (urotensin 2): (cell type enhanced, 38.9 nCPM)
- VIM: (cell type enhanced, 5504.7 nCPM)
- VWA5A: (cell type enriched, 500.0 nCPM)
- WASH6P: (cell type enhanced, 82.9 nCPM)

Gene class: Elevated expression in Mast cells (cell type group)
